# abnormal retina morphology

Organism: Mus musculus (genes given as human orthologs)
Source: Harmonizome dataset MPO Gene-Phenotype Associations
Set type: phenotype
Association: gene-phenotype associations from phenotyping studies of knockout mice
Measurement: association by various assays depending on phenotype

any structural anomaly of the thin layer of neural tissue lining the back of the eyeball which contains visual receptors (Mammalian Phenotype Ontology, MP_0001325)

Genes (450):
MITF, SEMA6A, CHM, ASNS, PLAT, CD320, FSCN2, USH2A, APAF1, L1CAM, SLC24A5, SPARC, IL18, CLN8, RAB23, NAGLU, GJE1, OTX2, SERPINC1, BLOC1S4, MARCKSL1, STRA6, GAS1, FGF10, MT-ND6,
ALDH16A1, MYD88, BMP4, VLDLR, HPS3, CPAP, SETD4, RELN, KITLG, RHO, PIK3CG, LEF1, SOD2, SEMA3E, PTPN13, GUCY2D, MAN2B1, ASIC2, LAMC1, RPE65, ANKRD11, BMP7, RAG1, ATP8A2, FIGN,
NPHP4, LIF, CASQ2, TRIM2, ALMS1, CNGA3, MKKS, TRAPPC6A, PRDM16, RTBDN, TICAM1, PANK2, CNGB3, EPB41L5, PROM1, OPA3, ERCC8, CNGB1, ARHGAP35, LYST, HES1, CDKN1B, PPP1R13L, PIN1, ASPA,
NR2E3, OTX1, BBS2, LPCAT1, NR2E1, PMEL, BHLHE23, IRX6, ALCAM, MYH10, GNGT1, ERCC6, LDLR, ANGPT2, CLCN7, ASCC3, BHLHE22, RPGRIP1, PDGFB, PPARG, SLC1A1, PRPF31, COL4A1, MIB2, LARGE1,
AHI1, LGR4, MCOLN1, ATP8A1, NTRK3, CRB1, RLBP1, ITGB2, CISD2, BBS5, MPP4, FOXD1, RARB, NEUROD1, CDH13, H2AX, C1QTNF5, FREM1, ATXN7, RP1L1, SECISBP2, GUCA1A, AIRE, AHR, DTNBP1,
PTGS2, POU4F2, MAB21L1, DAB1, FAM151B, FOXF2, CLCN2, CROCC, B4GALNT3, CLCN3, TTPA, VSX2, MED1, VAX2, LAMC3, RORB, ZNF175, CBS, TSPAN12, SOX2, RDH12, NRL, CCDC88A, RP1, BBS4,
CCR2, EGFL7, RDH10, ATOH7, ADRB2, THRB, SSTR2, ATP1B2, HES5, TTC8, LRP6, ARL3, LIMK2, APOE, PDCD1, SLC35F6, ELOVL4, CCL13, MEIS1, PDGFC, DMD, NTRK2, TGFA, SOD1, MRPL10,
YDJC, DLL4, ANGPTL4, DNAJC5, PANX1, PROX1, SAXO6, BMPER, FST, FBXO11, AIFM1, CABP4, GJD2, OPN4, RXRA, GSK3A, FOS, RHOJ, RETREG3, CDHR1, LFNG, SCRIB, FBXO7, MEGF10, E2F1,
CFAP36, SLC4A3, FOXN4, GDF11, ADGRF5, PDE6C, NOS1AP, GDF2, SEMA5B, PFDN5, XXYLT1, BMPR1B, PITX3, HR, SERPINF1, VEGFA, PXDN, SIX6, GUCY1A1, PHACTR4, PER2, CACNA1F, SORT1, CDKN1C, PTPRF,
INS, IRX5, SLC30A8, UBE3B, ABCA4, SLC38A10, OPTC, PIAS2, TUB, RNF169, FKRP, RRAS2, GNB3, SLC9A8, TTLL4, ITGB3, LRP5, CLIC4, ADAM17, NCAM1, RHOB, MFRP, CACNA2D4, MAP3K1, PDGFRB,
SV2B, PAX2, BARHL2, MEGF11, PPT1, PRIMPOL, TP53BP2, FAT3, ABCC6, PEDS1, AGTPBP1, TCF7L1, DDIT4, CCDC66, ITGA6, MSX2, SFRP2, GNPAT, AP3D1, NOSTRIN, BLOC1S5, LRAT, TULP1, MMP2, CFH,
VPS33A, RBP3, CTNS, HPS4, RAF1, MCPH1, BCL2, NRP1, PAX6, VSX1, SAG, LAMA1, UCHL3, SLC1A3, GLI3, HPS1, SETMAR, DCC, ACER1, OPN1SW, PHYKPL, CLN6, ADAM15, LMO7, WHRN,
ASIC3, ALKBH1, USH1C, FAM117B, PRNP, DSCAM, RD3, EGFLAM, NXNL2, BBS12, SSTR1, SDHC, PLXNA4, CD46, EPAS1, TP53, LEP, MTA1, XRCC5, SEMA4A, GRHL3, BBS1, ELK4, NTN4, NPHP1,
KL, COL18A1, CRB2, CLK1, GSR, PIK3CA, SLC6A6, CCND1, PYGO2, NECTIN3, PDE6G, FOXE3, ANPEP, AIPL1, FZD4, MYO7A, BEST1, ITGB5, NDP, CTSD, NOS3, CLN3, DOT1L, OAT, HS2ST1,
GNAT1, ZNF106, RDH13, GNPTAB, NECTIN1, FOXG1, MMP9, SRSF4, POLG2, BCAR3, NOS2, PEX1, FH, CASP3, PRPF8, MFSD8, MERTK, TLR4, SIRT1, GPR143, CRX, CHSY1, LCA5, DSCAML1, MARCKS,
COL2A1, RS1, OPA1, TENM2, LHX2, PKNOX1, ACTN4, RBP1, SLC4A7, UNC119, ALDH1A3, NRARP, CSNK2A1, PDE6A, GJA10, ROCK2, EFEMP1, SPNS2, HS6ST1, F3, ARHGEF15, CEP290, RPGR, ICAM1, GRK1,
TFAP2A, PRPH2, PLXNA2, RYBP, ROM1, ARL6, SAV1, FAT1, DCBLD2, BSN, MAP1B, TGFB2, PDE6B, ERC2, FASLG, TCF4, IL6, NXNL1, KDM4D, KXD1, GPR34, CP, TIMP3, MAB21L2, RPL24,
RUNDC1, CX3CR1, TSFM, LHFPL2, PRSS56, NGFR, GPHN, KLHL20, TYR, GNAT2, MMP7, CEP41, ENPP1, PTF1A, SLX4, GRIP1, LAMB2, TBC1D32, SMOC1, PRPF3, CDKN2A, POMGNT1, ARHGAP25, BBIP1, KDM2B

Link: http://www.informatics.jax.org/searches/Phat.cgi?id=MP:0001325
